# CCND3

Organism: Homo sapiens
Source: Harmonizome dataset Pathway Commons Protein-Protein Interactions
Set type: interacting protein
Association: protein-protein associations from low-throughput or high-throughput protein-protein interaction data
Measurement: association by data aggregation

cyclin D3. The protein encoded by this gene belongs to the highly conserved cyclin family, whose members are characterized by a dramatic periodicity in protein abundance through the cell cycle. Cyclins function as regulators of CDK kinases. Different cyclins exhibit distinct expression and degradation patterns which contribute to the temporal coordination of each mitotic event. This cyclin forms a complex with and functions as a regulatory subunit of CDK4 or CDK6, whose activtiy is required for cell cycle G1/S transition. This protein has been shown to interact with and be involved in the phosphorylation of tumor suppressor protein Rb. The CDK4 activity associated with this cyclin was reported to be necessary for cell cycle progression through G2 phase into mitosis after UV radiation. Several transcript variants encoding different isoforms have been found for this gene. [provided by RefSeq, Oct 2008] (NCBI Entrez Gene Database, 896)

Genes (98):
MNAT1, AKAP8, MCM10, SIL1, TMEM94, EIF3K, TSC2, AMY2A, HSP90AA1, GLUD1, CDK4, DCLK3, GSK3B, TCP1, MAPK6, E2F4, PPP1CB, AREG, CCND2, CDK5, E2F2, CABLES1, STIP1, CDKL3, PCNA,
CCT7, DMBT1, C2CD5, CDKN2C, E2F5, RARA, RBL1, ETV1, E2F1, CDK11B, DTNBP1, CCNB1, SUV39H1, FAS, WDR33, TFDP2, CDK6, PPP1CA, CABLES2, FBXO7, NME1, PPP1CC, CDKN1A, MAF1, CDK7,
NCOA2, E2F3, RB1, MAPK12, TFDP1, EFEMP2, APP, CDK18, CDK5R1, CDKN2A, HDAC1, VDR, CCT3, MAPK11, GC, CCNH, POLD1, ATP5F1C, NPDC1, FOXM1, CDK2, CDK14, CCT8, RBL2, CCT4,
FIBP, DMTF1, TRAP1, MAPK4, CDKN1B, CASP2, CDKN2D, UBC, MYB, CDK3, CCT5, ATF5, MAPK13, CDKN2B, CCT2, CCNA2, CRABP2, PIGR, CCT6A, HSP90AB1, RUNX1, RBX1, CCND1

Link: http://www.ncbi.nlm.nih.gov/gene/896
